Gene set: PMC6350985-pone.0211333.s006.xlsx-1 DEG Up-Gene Symbol
Species: Homo sapiens
Database: Enrichr library Rummagene signatures
Study: PMC6350985
Set type: gene sets mined from supplementary tables of open-access papers
Resource: https://rummagene.com/

Labelled up (324):
TF, TMEM190, PLEKHH2, TMEM47, TIMP2, NR1D1, PTPRZ1, ADAMTS3, SCARA5, ITPRIP, ACVR1, CSRNP3, LDHD, ABCA1, FAM107A, LDLRAD4, AKR1C4, SHFL, PTGS1, RASD1, RHO, BICRA, LRRC8C, TNFSF13, FBN1,
ADGRA3, GPR88, C1S, PIM3, AFAP1L2, LGI4, EIF4E3, RAB28, GADD45B, NAV3, LAMB3, RGS2, RUNX1, DACH1, NACC1, MAFB, GADD45A, NRP1, PLEKHA5, CNOT6, FAP, MICALL1, CYP4X1, KIFAP3, RCAN2,
RBMS3, DIPK2A, MAN2A1, STAT1, GAB2, NTRK2, EGR3, RGL1, PRPH2, EMP1, SAMD4A, CYBRD1, RGS16, MEMO1, KLF3, ZEB2, CLCF1, PPP3R1, SMIM11, CTSF, COL8A1, NAMPT, TBX5, SEZ6L2, GPM6B,
SIM2, CCL2, ANKH, CRYAB, CRIP1, PACSIN1, LRP10, NFKBIZ, COL20A1, ELL2, TMEM150A, NFATC2, SEMA6D, TRIB1, CCDC88C, CX3CR1, MPZL3, CEBPD, EMB, SGK1, PTPRM, CYRIA, A2M, KLF13, RTL3,
PLSCR1, CACNA2D3, PLK3, PTX3, RFTN1, ZFP36L2, ADAMTS2, MECOM, SLC35F3, AHR, BMP4, CPNE6, ITIH5, CAMK2A, LTBP2, FABP7, MERTK, HOXC13, RIMBP2, ZNF503, NUAK1, LRRC37B, PALM2AKAP2, AGT, CNTNAP4,
SLC25A4, RTL5, SLC4A4, SNAI2, CRY2, PDGFC, NINJ2, MSANTD2, FRMPD4, SERPINI1, SERPINE2, MEX3B, IFITM2, PHLDA1, CCN2, NEBL, ZNFX1, PLA2G4C, YPEL3, TNFRSF21, IL4I1, SPRY1, SOD3, BHLHE22, PDGFRB,
HBEGF, GAB4, MTSS1, MT1X, SLAIN1, SLC6A19, H2AC8, LPAR4, APOD, NR4A1, CD14, ENOX1, GLRB, PTPRG, TFPI2, MMP2, CHST4, ADAMTS6, DUSP4, SUSD2, PLA2G5, CABCOCO1, MT2A, DPT, ACTR8,
MEGF10, NYNRIN, PRICKLE2, ALOX5AP, DDX3X, TAFA2, RBP1, ARRDC3, PPP1R1B, BCL6, IFITM3, PGM5, IL10RA, AVPI1, CCN1, HAS3, SPOCD1, KLF10, PSTPIP1, DMD, ADAMTS5, SPRY2, MYBPC2, CHST8, STK32B,
LRRC37A3, POU2AF3, AKR1C2, ADAMTSL3, PER1, SPRED1, FZD1, DIXDC1, ARHGAP29, HES1, SGCA, BMP2, CNOT12, SEMA3C, SPRED2, NR4A2, C1QTNF3, CHAD, PSD2, TIMP3, ARHGEF15, MMP1, EXT1, ITGA6, CDK8,
PRRX1, CYB5R2, PTPRD, CCDC126, CMTM5, LMO2, PPP2R2B, MAN1A1, NAA15, HOXD1, ZNF710, CFP, KLF9, ATOH8, ELK3, TSC22D1, CPM, IFFO2, TLN1, PODNL1, RASSF8, OTUD1, SGPP1, ETV5, UBL4A,
FGF18, KLHL14, VAT1L, CYLD, SMAD7, SFRP1, PLPP3, ID2, ZDHHC18, FGR, ANGPT1, SMAGP, LRRTM1, SP110, FGF2, MSX1, CNTN1, FGL2, PLAAT5, SUSD5, ANXA4, PELI1, INPP4B, SAT1, RIN2,
HCK, CCK, CRYM, ADCY4, H2AC4, HMGA1, LURAP1L, NUDT4, BCL2L11, TMSB4X, RNF128, SOCS5, IGFBP6, HAPLN3, CAMSAP2, ZFP36L1, PHACTR3, TOX, TLE4, MPZL2, LRRC37A, BMF, LMCD1, INSL3, LRRC37A2,
PLTP, IRS1, AKR1C3, MOXD1, SMOC1, TMEM201, IFIH1, TSPAN15, MANSC1, USP53, CPLX1, KLHL41, AKR1C1, FN1, IGFBP5, DUSP5, DAZAP2, PLCB4, AXIN2, NXNL2, TGFB2, ID4, PLAA, CHST2
